Chondroitin sulfate excretion in urine
Homo sapiens, Human Phenotype Ontology gene annotations

An increased concentration of chondroitin sulfate (CHEBI:37397) in the urine.

Identifier: HP:0012070
Synonyms: Chondroitin sulphate excretion in urine
Parent terms: is a Mucopolysacchariduria

Genes with this phenotype in their diseases (3):
- NGLY1 (N-glycanase 1): congenital disorder of deglycosylation 1 (OMIM:615273, 1/1)
- GLB1 (galactosidase beta 1): mucopolysaccharidosis type 4B (OMIM:253010, 4/9)
- GALNS (galactosamine (N-acetyl)-6-sulfatase): mucopolysaccharidosis type 4A (OMIM:253000)

Genes in whose patients this phenotype was looked for and not seen (1):
- SLC13A1 (solute carrier family 13 member 1): hyposulfatemia with skeletal dysplasia (OMIM:621654, 0/1)
